microRNA set: NDUFAF7
Species: Homo sapiens
Database: miEAA, NPInter mature

microRNAs (3):
- hsa-miR-216a-3p
- hsa-miR-4458
- hsa-miR-532-3p
